# complication

Organism: Homo sapiens
Source: Harmonizome dataset GeneRIF Biological Term Annotations
Set type: biological term
Association: gene-biological term associations from literature-supported statements describing functions of genes
Measurement: association by literature curation

Genes (34):
TGFB1 ELMO1 CD59 MCAM ENG KCNJ11 ADRB1 HTT NOS3 PLCE1 SGK1 CRP TNFSF13B ACE2 CYP2C9 PON1 CD209 BMP2 VDR HMGB1 SLC12A3 IL10 IFIH1 HSPA1A IFNG
HNF4A HMOX1 EZR ADIPOQ TRIM21 ALB TPH2 CD55 CALCA
